SFPI1-19796622 (part 2 of 2)
Mus musculus, Enrichr library ESCAPE

Study: PMID:19796622
Set type: gene sets from embryonic stem cell studies: binding targets, perturbation responses, interactions and screen hits
Resource: http://www.maayanlab.net/ESCAPE/

Down-regulated or lower, continued:
Mybpc2, Nlrp6, Sgms2, Cnn1, Agpat4, Colec12, 5730414N17Rik, Cfap263, Ctdspl2, Fut9, Trank1, GM1387, Shcbp1l, Sorbs2os, Prss23, H1f3, Lpin3, Ceacam20, Aox4, 4930430O22Rik, A330048O09Rik, Akap11, Catsperz, C1ql3, Pdk3,
Ackr3, Cphx1, Resp18, Krt42, Atp4a, Gfpt2, LOC105246914, Ugt8a, Aox1, Foxn4, Or4c120, Arhgef10, Mm2pr, Slc6a8, Ccdc125, C430039J16Rik, Ccne2, Gm20556, Tgfb1i1, ODZ3, En1, Osm, Tmem179, Prdm13, Pla2g7,
Cabp2, AI854517, Nfat5, Ms4a4b, Sall1, Mal2, Btnl1, Ndrg2, Cabp4, 1700028E11Rik, Lrch2, Rasgrp1, 2810408B13Rik, Or51ab3, Gucy1a1, Gprasp2, Slc26a9, Nrxn1, Mest, Myom2, Dazl, BC052688, Glt1d1, Timp4, Aadat,
Thap2, Tyk2, Nf2, P2ry12, Stac3, Bdkrb2, Arl4d, Dhrs3, Capn5, Tro, Dppa3, Ndufaf4, Itih5, Susd2, Kcnq2, Adamts10, Adcyap1r1, Hdx, Ppp1r1a, Frs3os, Hes1, C330004M20Rik, Slc16a3, Zar1, Sirt5,
Slc35f2, Or13a19, Klk1b3, Klk1b5, Itga9, 0610009L18Rik, Il13ra1, Stard6, Pdk4, Vegfc, 4921516A02Rik, Rnf217, Adad1, Penk, Fst, Psd4, Gstt4, Evx1, Gm5821, Tmem59l, Sfxn4, Lrriq4, Igf1, Gabra5, Prdm8,
Htr1f, Zfp169, Nipal2, Serpinb6d, Ntn1, Zhx1, Glt28d2, Musk, Ryr3, Prima1, Cdh3, Cfap43, Wdr86, Ablim1, Mark1, Tuba1a, AU018797, Eprn, Rhbg, Galnt3, Rassf8, Lax1, C81436, Gm10010, Cited1,
Tox3, Cylc2, Casp14, Nkx2-9, GM3120, Cd38, Hsbp1l1, Morn3, Gm4793, 4933421O10Rik, Mttp, Gstm1, Mrc1, Moxd2, Rlbp1, Tmem145, Loxhd1, Ssmem1, Actn3, Igfbpl1, Cftr, Gm5086, Drc5, Surf1, E130202H07Rik,
Arfgef3, Tmem229a, Slc28a1, Kng1, Ucma, Ano1, Gm807, Batf, Tmem237, 9430019C24Rik, Fam236e, Prlr, Ccdc68, Cdc14a, Adamts8, Adap1, Tmc5, Chrm1, Pdgfc, Garem1, Cfap144, Sft2d3, Grp, Ncoa7, Frmd3,
Trh, Sall2, Chdh, Tcf21, Dnajc22, Cdhr1, Zic5, Fgf8, Ccdc171, Tsga8, Gpr135, GM1713, Atp6v0a4, Sncg, 4930563F08Rik, 2410198J08Rik, Ifit2, Mid1ip1, Fam162b, BC016201, Pfn4, H2-M5, Tunar, Jph2, Myoz3,
P2ry2, Rcor2, Kif9, Cisd3, Htr1b, Ptch2, Ubap1l, Klk1b7-ps, Lrrc51, Myo5a, 9330132A10Rik, Sh3tc2, Spata45, Klk1b1, Bag2, Akr1e1, Cckbr, Spmap1, Crb2, Crtac1, Dnmt3a, Ldb3, Crisp1, 2900041M22Rik, Has3,
Trim55, Mob4, Smim8, Nkain2, Wnt5a, Pdgfb, B3galt1, Xrcc5, Mlh3, Kcnb1, Prss47, Myo15a, Tubb3, Kif5a, Pllp, Gng13, Vat1l, Xlr5c, Frmd5, Tal2, Crygc, Capn3, Rragb, Ryr1, Jph1,
Lrrn4cl, 2810049E08Rik, Adgrv1, Map7d2, LOC433524, Cox20, Sfrp4, A330035P11Rik, 1700008P02Rik, Dnah10, Zfp536, Ccr6, Vmn1r53, Cetn4, A2m, Alas2, Acer1, Gli3, Fgl2, A130078K24Rik, V1RA3, Or8g26, Unc5b, Ric8b, Galnt6,
Tnc, Rhox6, Sp8, 5730510P18Rik, Ppfia4, Glod5, Gm6419, Smim30, Rhox5, 2500002B13Rik, Perp, Chrd, Klk1b24, Fgf18, Myl7, Tstd1, Ceacam13, Aldh1b1, Trim36, Vmn1r25, 4930481B07Rik, A830052D11Rik, Or13d1, BC020535, Plcxd1,
Bhlhe22, Folr2, C1qtnf9, Ston2, Slco3a1, Ms4a4d, 1700039O17Rik, Tnfrsf17, Prom2, Inka2, Fgf15, Kpna7, Gpr83, Cap2, Fjx1, Cebpa, Krt16, Has1, Lonrf3, Slc20a2, Plekhh1, Hmgcll1, Kcnk1, Ttc16, Dspp,
Samd12, Pnma8a, Cfc1, Gas2, Pdha2, 4930544F09Rik, AB041806, Elavl2, C1qtnf4, Reep2, Rhox2b, Zic2, 1700020N01Rik, Dynlt3, Rassf9, Tceanc, Rgs16, Sema4a, 1810062O18Rik, Tmem158, Chl1, Tob1, Rab39b, Ttll13, Uba2,
Thrb, Dnah2os, Ifit1, 4930412M03Rik, P2ry1, Ddc, Ica1, Bcap29, Ggnbp1, Slc5a1, Stox2, Ppp1r16b, Slc25a53, Slc12a2, Faxc, Gm6658, C330004P14Rik, Eldr, Piwil1, Awat2, Fetub, H3c13, Slc6a16, Nppb, Gask1b,
Fbn2, Bhlhe41, Rbp4, Gm5134, Crlf1, 1700102P08Rik, Oxld1, Gldc, Bicdl2, CYPT9, EG640081, Crispld2, Catsper2, Pdpn, Mtnr1b, Prok2, Bclaf3, Sdk1, Fbxo6, Cabs1, P4htm, Bicd1, Gsta4, 4930405N21Rik, B230217C12Rik,
Cpne9, Brca2, Hrk, Ca12, Tspan7, Pkp3, Moxd1, Pcdhgb4, Zscan5b, Prph2, Gmnn, St8sia6, 4930447C04Rik, Astn1, Emx1, Plch2, Myocd, Mtln, Emilin3, Bcl11a, Rasal3, Hrh3, Lrp2, 2810002D19Rik, Nup42,
Pitx2, Tmem238, Slc22a7, 1700122O11Rik, Gm11346, Slc7a1, Slc7a3, Adh4, Prss22, Pla2g2e, Lyrm1, Pstk, Tnfrsf21, Bmpr1b, 9430069I07Rik, Pla2g4e, Kcna1, Dnah2, Tgfbr3, 1700028K03Rik, Nqo1, Wdr20rt, Evx1os, Rabif, Map1b, Kcnt1,
1110008E08Rik, Grip2, LOC270362, Zfp593os, Kremen2, Gm6985, A130004G07RIK, B3gnt4, Onecut1, 4932412D23Rik, Alk, Adam6b, Acta1, Col18a1, 5730416O20RIK, Gm6480, Hdgfl3, Glra2, 1700042O10Rik, Gpr165, Mfap5, Rtf1, Hhipl1, Xkr5, Pbld2,
Cntd1, Lef1, Zmat4, Spic, Serpinb6c, Arxes2, Timp3, Cyp2j13, Stpg3, Thbs4, Gpx6, E130314M14Rik, Nap1l2, Zfp459, Adgrb1, GM6920, Slc16a9, Utp14b, Mtrf1, Asprv1, Lonrf2, Shc2, Vstm5, A830018L16Rik, Spaca4, Senp8,
Kank2, Slc25a42, Itpka, Sh3pxd2b, Ube2u, Lacc1, Svopl, Pip5k1a, Brme1, Ccdc24, Aggf1, Cend1, Pkd2, Tek, Prr5l, Enpp3, Gstp1, Krt73, 2310067E19Rik, Mageh1, Irx5, Dsc2, Defb42, Ccdc126, Ca11,
Calml4, Paqr9, Pitpnc1, Neb, Slc6a1, Trim54, Acss1, 1500009L16Rik, Myl9, Gad1, Zdhhc21, Ice2, Gng7, Cfap61, Tktl2, Nectin4, Zfp9, Msrb2, 9430037G07Rik, Ctsw, Myot, Gm38414, Elf1, Zfp750, Prr18,
Abca4, Igfbp3, Kcnj9, Cthrc1, S100a7l2, Lyzl4, Loricrin, Wscd1, Vcan, Foxl2, Efcab3, DUXBL, Tfpi, Plekhg6, Gja3, Fam219aos, Cdc42ep1, Rhob, Rab17, Oxr1, Rims1, Sectm1b, Wdr17, Ttpa, Tulp1,
Kcnh8, 2200001K16Rik, Tbc1d8b, Afg1l, Zfp85, Sema5b, 4930455B14Rik, Frem3, Nefl, Ypel1, 4930447J18Rik, Cyp3a41b, Bcl6b, Akr1c21, Rhox9, Serpinb1b, Zc3h6, Ell2, 4933405E24Rik, 8430430B14Rik, Fkbp10, Il24, Susd1, Meox1, Zfp469,
Npw, Igkv4-69, Abcc4, Rln3, Ano9, Fancd2os, Abtb3, Pde1b, Prr15l, Ptn, Hlf, Disc1, Lingo1, Gxylt2, Crhr2, Aldoart2, Nrep, Adamts15, Kdm2b, Uba1y, Gata2, Scd1, Prss35, Pla2g2c, Cracd,
Ccnb2-ps, Pcsk9, Lpar2, Tsacc, Accsl, Tril, Meox2, Ube2dnl1, Rhox10, Klk1b26, Defb30, Hs3st4, Txlnb, Or1n1, Nbeal1, Phldb2, 4930539J05Rik, Parpbp, Kctd8, Prkca, Ppp3cc, Etaa1, Cited4, Tmem205, Fras1,
GM1026, Tac2, Cd6, Mdfic, Sis, Or4d6, Dip2c, Rln1, 1700018B08Rik, Ahsg, Akt3, Lrp12, Lgals3, Bambi, Rasl2-9, 9630045H20Rik, Zfp976, BC026513, 2410137M14Rik, Cyp3a13, Gpr6, Folr1, Ptprk, Grb14, Cldn6,
4930550C14Rik, Syt12, Sult6b1, Gm6999, Tspan2, Dkk3, Akr1c18, Gpr173, Gadd45g, Pax8, Atp13a4, Drd3, Lama1, Etfrf1, Bex1, Slc8a2, Egfl6, Spink2, Adgrl1, Chac2, Aoah, Pkia, BC035947, Slc6a7, Ms4a14,
Krt79, 2410004I01Rik, Cfap96, H2bc27, 1700023D09Rik, Rpsa, LOC628205, Sh2d1a, Celsr1, Snai3, Cish, Slc9b2, Pcdh18, Kctd21, Gm5619, Calcoco2, Krtdap, Zfp936, Ltk, Galnt14, Dclk1, Serpine2, Smc1b, Rwdd3, EG629441,
Crhbp, Fndc1, Samd9l, Patl2, Dpysl3, Mindy4, 5330413P13Rik, Uggt2, Pex39, Hopx, Rerg, Trim67, AW209491, 9430085M18Rik, Evc, Col9a2, Tceal5, Mipol1, Zfyve28, Tagln, Sh2d4b, Mme, D130020L05Rik, 1810024B03Rik, Cntnap2,
Duox2, AI317395, 9430024C03Rik, 1700003E24Rik, Tnfrsf13c, Xlr4a, Prss41, AU015836, Arhgef38, Ca13, Elovl4, Inha, Scgb1c1, Wfdc2, Elovl2, 4930515I15, Hck, Lrrk2, Ttll7, Jph4, Ffar4, Gm2093, Gm9927, Fgg, Pdzph1,
Or6c216, Glrb, Lekr1, Dtd1, Kcnu1, Trim2, Eya1, Jsrp1, 2310030A07Rik, Ppp2r2b, Or6c76b, Vpreb1b, 9430097D07Rik, Tmprss5, Miat, 4930502E09Rik, Egr1, 5031425E22Rik, Duoxa2, Rccd1, Clgn, Tnfsf11, Egr2, Crispld1, 5730405O15Rik,
Mapk10, Nr0b1, Macrod2, Schip1, Ltbp1, Sltm, Tgm1, Mapk6, Exd2, Pzp2, Aig1, Il27ra, Cdh15, Sema6a, Slc7a6, Saysd1, Pde7b, Ifitm5, 2810038L03Rik, Pdp1, Sphkap, Mbl2, Hrnr, Rnf32, Ikzf2,
Ldb2, Or5g25, Hsd17b10, Syt11, Mettl15, Cmc1, Srrm4, Sec14l4, Gm8364, Mapk1ip1, 2200002D01Rik, Bpifb4, Egr4, Rapgef4, Gm16853, Ano5, Ccdc112, Aurkc, Defb36, B3gat2, Asic3, Sema7a, Gtsf1l, Myrfl, Vegfa,
Rab33a, Arl10, Rpgr, Ido2, Chn2, Pknox2, Il7r, Zfp493, Nefm, Cbln1, Srrm4os, Ccdc40, Dtd2, Klhl13, Snora62, Hipk2, Rbm41, Cd209f, Igkv4-57-1, Pdilt, Ctxn3, Mllt11, Sall3, Hrc, Ap3m2,
A830073O21Rik, Wscd2, Smarcd3, Psma8, Ptch1, Ptcra, Plce1, Gstp2, Cep55, Tspan2os, Tesc, Nkpd1, Cxcl5, Adamts17, Fxyd6, Ngfr, 6330409D20Rik, Ins2, Gpx2, Plcd4, Bphl, Zfp521, Krt17, AI661453, Ebf1,
Dpp6, Gm20558, Igkv4-63, Izumo2, Cpne7, Lif, Gm5617, Lactb2, A730049H05Rik, LOC665678, Setd7, Gm12866, Castor2, 5730419F03Rik, Rpap2, 4930509E16Rik, Chst8, Nebl, Gm867, Slc6a3, Mmrn2, Adm2, Plxdc2, Acox2, Il34,
Adgrd1, Ankrd68, Mogat1, Cdca7l, P3h4, Lgr6, Aadac, LOC434335, Usf2, Trmt5, Xylb, Hook1, 1700071A11Rik, Spin4, Upk3a, 2310047D07Rik, Ctnnd2, 4930429B21Rik, Slitrk3, Srek1, Rhox4c, Fbxo2, Cntfr, Bche, Rpl10l,
Gm6521, 5830454E08Rik, St6galnac5, Rhox4g, Dmtn, Nfe2l3, Tln2, Ccdc62, Fam131b, D16Ertd472e, Dpys, Fstl5, Mfng, 2410152P15Rik, Slc6a15, Hgsnat, Runx1t1, 9930038B18Rik, Tnik, Ca8, B230369F24Rik, Ccr7, Zfp59, Myof, B230208H11Rik,
Akap14, Mansc4, Ctsm, Serpinb1a, Smo, Smox, Serpine3, Ttll9, Cdhr5, Npas1, Tceal7, 5830411K21RIK, Scp2d1, Tspan12, Rims4, Gtf2a1l, Chgb, Ms4a7, AU020206, Mypn, Slc5a3, Nox4, Mobp, Cth, Drd4, Acad12,
Trps1, Krabd5, 4921533I20Rik, Snx4, Nr2e3, Mlana, Ark2c, Tcl1, 5430400D12Rik, Fzd9, I830134H01Rik, Gm525, Cspg5, Igsf21, 2010315B03Rik, Psph, Bmp7, Xlr4c, Hoxa11os, Spin2c, Cobl, Slc26a4, Ankrd2, Alpk3, Mterf1a,
Pepf, Fggy, C030014I23Rik, Igf2bp2, Wfdc17, Efnb2, Clcnkb, 9330159M07Rik, Armc2, 4931419H13Rik, Lgi2, Kank4, Dennd6a, Kit, E230012P03, 1700024G13Rik, Acsl6, Tacc2, Or8b3, Qtman, Tex55, Them5, Mia, Zfp975, Gm4924,
Tmem47, C87129, Dipk1b, Endod1, Mterf1b, Ddr1, Calcrl, Gm9895, Efcab9, Or8b37, C230037E05RIK, Cabp1, Slc22a20, Thbs1, Magec2, Ankrd35, Slc9a2, Mybpc3, Afmid, Gm13016, Hes5, Sfrp5, Fam25a, Fhod3, 1700016J18Rik,
Nxph1, LOC330599, 2900052L18Rik, Tgm3, 9330199F22Rik, Epdr1, 4931415C17Rik, Gsc, Tstd3, Radil, Nlrc4, Pnoc, Cpne5, Fam184b, Kctd3, Hus1b, Plac9, Lrrc15, Prodh, Flrt1, Npm2, Spp1, Sp5, Btf3-ps5, Myl3,
Hal, Npr1, 9530020O07Rik, Efhd1, Cyp4f41-ps, Tcerg1l, Mboat2, Apob, Arln, Igkv4-90, Drc3, Trim23, Grb10, LOC432596, Stx11, Cplx4, A930024E05Rik, Dpysl4, 4930458D05Rik, Cldn9, Hesx1, Igsf5, Kctd12b, Stmn4, Cdc50b,
Cep15, Nckap1, Ank2, Huwe1, Slc35f1, Layn, Btg3, Rgs17, E130006D01Rik, Kcnj12, Nudt17, Hrtfm1, Mymx, Slc6a9, Sh3bgr, Rapsn, Gm5126, Yipf6, 4933407I18Rik, Matn3, Akr1c19, Ltb4r1, Fgf17, Rnf128, Pirt,
mt-Nd6, Rimklb, Clps, Tmem63c, mt-Nd5, Prrg1, Calhm5, 6430503K07Rik, Wnt3, Cdyl2, Calhm6, Stmn2, Pard3, Tle3, Zfp207, Lrig3, Sox5, Xlr3a, Scin, Nova2, Ripply1, Tnfrsf12a, Cmklr1, Mical1, Esp6,
Rprm, Tnnc1, Rab4a, Kitl, B230206L02Rik, Sned1, B230119M05Rik, Fgf10, Proc, Gjb1, Gnat2, Spock3, Ccdc15, Cldn1, Inava, Cmklr2, Klf15, Gpm6b, Ikzf1, Rps6kl1, Serpina3f, Fam228b, Manba, Ap1m2, Apod,
Baalc, Kif5c, Dusp14, A530010L16Rik, Dpy30, 2310030G06Rik, Spata24, Parp3, Ssr2, Actg2, Cd59b, A430103D13Rik, Tspan8, Lefty1, Lyplal1, Fhl1, Tnnc2, Prss36, Aga, Ttll6, Nhs, Ptchd4, Fut2, Magea9, Zcchc18,
Fcor, Gfra3, Lims2, LOC627905, P3h2, Smim5, Cdc42ep5, Nyx, Aard, Poglut3, Fgf5, Rhox4d, Lancl2, Mpp3, Spon1, Crocc2, Acsbg2, Adamts19, Trpc3, C230031I18RIK, 5031410I06Rik, 0610039H22Rik, Lmcd1, Cyb5r2, Apof,
Bdh2, Elapor2, Bnip5, Ndufb4, 4930556J24Rik, Calcb, C330026N13Rik, Ror1, Ube2ql1, Tacstd2, Nes, Inhbb, Nrcam, Map2k3os, Zpbp, Jag1, Dnajb13, Traf3ip2os1, 5033404E19Rik, Pcolce2, Grk4, Gjb4, Ptprj, Il31, Morc2b,
Cfap57, Ncam1, Rap1gapos, Mnx1, Scg3, Rhobtb3, Frmd4a, 4933414I15Rik, 8430429K09Rik, Nmu, Fgd4, Btg1b, Asz1, Tenm4, 1810034E14Rik, Mir670hg, Or14a258, Tnfaip6, Gng3, Tfdp2, Alx1, Trpm3, Tmprss11c, Ephb4, Stra6l,
Foxc1, Uckl1, Fam241a, Galnt16, Mplkip, Ptgds, Hjv, Klhl23, 2210009P08Rik, Shld1, Cds1, Fbxo16, Gprc5b, Krt71, Bbof1, 9430065F17Rik, Tmem14a, Myo5c, Fam81a, Myom1, Neil2, Tmem200a, Ca3, Pou3f3, Dhh,
Igkv4-77, Ermp1, Lnx1, Kcnmb2, Nlrp9c, Slc7a4, Lypd6b, Prmt8, Abcc12, Rnf125, Card10, Gucy2d, LOC666849, RP23-331L12.8, 4930519F16Rik, Mansc1, Urah, Snap91, 2210409E12Rik, Grik3, LOC676330, Gm5820, Ikzf4, Vmn1r239-ps, Amph,
LOC73899, B020011L13Rik, Polr1has, Anxa10, Sertad4, Sigirr, Enc1, Dixdc1, Herc6, Pde1a, Spns3, Foxd1, Gzmg, BC018465, Nhsl1, Stc2, Thoc5, Ephx4, Lcat, 1600014C23Rik, 4933432G23Rik, Fam181b, Rpl36al, 7630403G23Rik, Zfp583,
Fhit, Agtpbp1, Adamtsl1, Or1x2, Palld, Pof1b, Epx, Cpa2, Oaf, Rgs9bp, Fbxo44, Chst5, Ppp4r4, Wnt9a, Ak7, Ighv7-3, Pdzrn3, Ldlrad3, T, Cldn15, Eef1a2, Fgf13, Gli1, C130036L24Rik, Rhbdl3,
Epha7, Pdcl2, Prickle2, Or52n4b, Hecw1, Tmem132e, Mir124a-1hg, Or14a260, Or1e1f, Ccdc88a, Pfkm, Zfp87, mt-Atp6, Scn3a, G6pd2, Pcdh17, Gsdme, Zfp422-ps, Acsbg1, Atp8a2, BC049715, Or2y7, 2810403D21Rik, Cpsf4l, 1700047M11Rik,
Sirt4, Gip, Hecw2, Rtl8c, Sema3e, 5730424H11Rik, Sobp, Hhip, Cldn34b4, 9430096G21Rik, Rarres1, Jade2, Tfap2d, 9430041J12Rik, Insl6, Cfap299, Snx29, Zfp264, Nr4a2, Igkv4-57, Or52e2, Dlk1, Or52n4, Phlda2, Klhl35,
Fbln7, St8sia3, Fam89a, 1700030M09Rik, Stat6, Acsl3, Cxcl10, Sanbr, Grcc10, Kng2, Gabra3, Tmem40, LOC100044193, 6330405D24Rik, Ggh, Cpn1, Kcnt2, Ccnd1, Piwil4, Gabrr3, Rpl3, Ccl20, Pycard, B4galnt4, Xpnpep2,
Zfp518a, Drd1, Ildr2, Nemp1, Thrsp, Lhpp, Nbdy, Ribc1, 1810063I02Rik, Aqp11, Actg-ps1, Sorbs2, 1700121N20Rik, Nlrp9b, Gpr17, Usp29, Shisa2, Smim3, C230040D14, 6030445D17Rik, Arl4a, ABPA, Pcdhga12, Elavl4, B230311B06Rik,
1700018B24Rik, Nxph3, 9330118A15Rik, F8, Boll, Gli2, Notum, Phkg1, Pnck, Adgrb3, Bscl2, Vwf, Cdkl3, Gnpda2, Sox3, Clca1, Sec14l2, Btla, Pom121l2, Castor1, Wdr93, Zfp182
